# sterol metabolic process

Organism: Mus musculus
Source: Gene Ontology annotations
Aspect: biological process
Evidence codes: IBA biological aspect of ancestor; IEA electronic annotation; IMP mutant phenotype; ISO sequence orthology

The chemical reactions and pathways involving sterols, steroids with one or more hydroxyl groups and a hydrocarbon side-chain in the molecule.

Genes annotated directly (6):
- Aadac (arylacetamide deacetylase): involved in, IEA; ISO
- Dhcr24 (24-dehydrocholesterol reductase): acts upstream of or within, IMP PMID:14684813
- Lipa (lipase A, lysosomal acid type): acts upstream of or within, IMP PMID:21289032; IMP PMID:21697390; IMP PMID:25147230 | involved in, IBA; ISO
- Lss (lanosterol synthase): involved in, ISO
- Npc1 (NPC intracellular cholesterol transporter 1): acts upstream of or within, IMP PMID:21289032; IMP PMID:21697390
- Npc2 (NPC intracellular cholesterol transporter 2): acts upstream of or within, IMP PMID:21289032

Genes annotated directly: involved in, IEA (5):
- Cyp39a1 (cytochrome P450, family 39, subfamily a, polypeptide 1)
- Ebp (EBP cholestenol delta-isomerase)
- Ebpl (emopamil binding protein-like)
- Mvk (mevalonate kinase)
- Sqle (squalene epoxidase)

Genes annotated directly: involved in, IBA (11):
Lipo4, Ugt1a2, Ugt1a1, Gm8978, Ugt1a8, Ugt1a6b, Lipo2, Ugt1a9, Ugt1a6a, Lipo1, Ugt1a7c

Further genes annotated to more specific terms (104):
Scarb1, Pon1, Cyp11b2, Cyp1a2, Pmvk, Soat2, Fdxr, Pmp22, Saa1, Soat1, Arv1, Fech, Sc5d, Mttp, G6pdx, Apof, Cyp7a1, Ces1e, Apon, Cln8, Sult2a2, Fabp1, Lipe, Scp2, Ch25h,
Idi1, Il4, Cnpy4, Abcg1, Lepr, Ces1a, Insig2, Cebpa, Tnfsf4, Lipc, Ldlr, Gba1, Hmgcs1, Fdft1, Sult2b1, Lbr, Msmo1, Cyp46a1, Sult2a3, Fgl1, Angptl3, Hmgcr, Tsku, Errfi1, Mvd,
Lep, Acat2, Ccdc3, Gpr146, Apoc1, Srebf1, Scap, Ces1g, Apoe, Sult2a8, Apob, Nsdhl, Lcat, Hnf1a, Cyp51, Sult2a5, Faxdc2, Dhcr7, App, Cat, Cftr, Ces1f, Pcsk9, Sult2a7, Cyp27a1,
Abca5, Sult2a1, Star, Sult2a6, Npc1l1, Apoc3, Gba2, Hsd17b7, Lrp5, Insig1, Hsd3b7, Abca1, Fdps, Apoa5, Cln6, Tm7sf2, Lrp1, Sult2a4, Cyp11a1, Fdx1, G6pd2, Akr1d1, Apoa4, Pip4p1, Apoa1,
Smpd1, Aplp2, Pctp, Apoa2

Identifier: GO:0016125
Synonyms: sterol metabolism
Parent terms: is a steroid metabolic process
Child terms with annotated genes: cholesterol metabolic process (111); sterol biosynthetic process (35); sterol catabolic process (8); zymosterol metabolic process (17)
